RPL24A
Saccharomyces cerevisiae, YeastEnrichr library PPI Hubs BioGRID 2018

Set type: interaction partners of the named gene

Genes (63):
AIM4 ARX1 BFR1 BRE5 CRM1 DHH1 DSN1 ERG13 GIS2 MAK11 MEX67 MMS22 MRT4 NAB2 NAF1 NMD3 NOC2 NOC4 NOG1 NOG2 NOP53 NOP7 ORC1 PAT1 PHO4
PSG1 PUF3 RDN58-1 REI1 RIX1 RKR1 RPL10 RPL2A RPL3 RPL5 RPP0 RPS0A RPS8A RPS8B RQC1 RVB1 RVB2 SAM50 SBP1 SET4 SMT3 SNL1 SRO9 SSB1 SSB2
TIF6 TIM44 TMA108 TMA46 TOM1 UBP13 UBP3 URN1 VAM6 VID24 YOR1 YVH1 ZUO1
